Disease: cerebral cavernous malformation 1
Species: Rattus norvegicus
Database: Alliance of Genome Resources disease annotations
Description: A cerebral cavernous malformation that has material basis in heterozygous mutation in the KRIT1 gene on chromosome 7q21.
Identifier: DOID:0080491
Synonyms: CCM1; cerebral cavernous malformations 1; KRIT1-RELATED CONDITION; KRIT1-RELATED DISORDERS
Parent terms: is a autosomal dominant disease; is a Familial Cerebral Cavernous Malformation
Evidence codes: IEA electronic annotation

Associated genes (2):
- Krit1 (KRIT1, ankyrin repeat containing): implicated via orthology, IEA based on KRIT1 (Hsa), krit1 (Dre)
- Ptgis (prostaglandin I2 synthase): implicated via orthology, IEA based on PTGIS (Hsa)
